congenital vertical talus
Homo sapiens, Alliance of Genome Resources disease annotations

A connective tissue disease characterized by dislocation of the talonavicular joint with vertical orientation of the talus and rigid dorsal dislocation of the navicular, equinus deformity of the calcaneus, abduction deformity of the forefoot, and contracture of the soft tissues of the hind- and mid-foot that has material basis in heterozygous mutation in the HOXD10 gene on chromosome 2q31.1.

Identifier: DOID:0111568
Synonyms: Charcot-Marie-Tooth Disease, Foot Deformity of; congenital convex foot; congenital rocker-bottom foot; CVT; HOXD10-RELATED DISORDER; pes valgus, congenital convex
Parent terms: is a autosomal dominant disease; is a Charcot-Marie-Tooth disease; is a connective tissue disease; is a Congenital Foot Deformities
Evidence codes: IAGP association of genotype and phenotype

Associated genes (1):
- HOXD10 (homeobox D10): implicated, IAGP
